Organism: Xenopus tropicalis
Source: Alliance of Genome Resources disease annotations
Evidence codes: IEA electronic annotation

Associated genes (1):
- polg (polymerase (DNA) gamma, catalytic subunit): implicated via orthology, IEA based on POLG (Hsa)

Disease: autosomal recessive progressive external ophthalmoplegia 1
A chronic progressive external ophthalmoplegia that has material basis in homozygous or compound heterozygous mutation in the POLG gene on chromosome 15q26.1.
Identifier: DOID:0111522
Synonyms: PEOB1; progressive external ophthalmoplegia with mitochondrial dna deletions, autosomal recessive 1
Parent terms: is a Progressive External Ophthalmoplegia with Mitochondrial DNA Deletions, Autosomal Recessive
